Organism: Xenopus laevis
Source: Alliance of Genome Resources disease annotations
Evidence codes: IEA electronic annotation

Associated genes (1):
- bub1b.L (BUB1B, mitotic checkpoint serine/threonine kinase L homeolog): implicated via orthology, IEA based on BUB1B (Hsa)

Disease: mosaic variegated aneuploidy syndrome 1
A mosaic variegated aneuploidy syndrome that is characterized by slow growth before and after birth, shorter than average height, unusually small head size, and an increased risk of developing cancer in childhood, and that has material basis in homozygous or compound heterozygous mutation in the BUB1B gene on chromosome 15q15.
Identifier: DOID:0080141
Synonyms: chromosomal mosaicism due to mitotic instability; instability mitotic non disjunction syndrome; MVA1; MVA syndrome
Parent terms: is a autosomal recessive disease; is a mosaic variegated aneuploidy syndrome
